Organism: Homo sapiens
Source: miEAA, miRWalk GO mature

microRNAs (93):
- hsa-let-7b-5p
- hsa-let-7e-5p
- hsa-miR-1-3p
- hsa-miR-100-5p
- hsa-miR-101-5p
- hsa-miR-103a-3p
- hsa-miR-106b-3p
- hsa-miR-1225-3p
- hsa-miR-1226-3p
- hsa-miR-1229-3p
- hsa-miR-124-3p
- hsa-miR-125b-5p
- hsa-miR-128-3p
- hsa-miR-1301-3p
- hsa-miR-130b-3p
- hsa-miR-130b-5p
- hsa-miR-132-3p
- hsa-miR-138-5p
- hsa-miR-146a-5p
- hsa-miR-149-5p
- hsa-miR-15a-5p
- hsa-miR-15b-5p
- hsa-miR-16-5p
- hsa-miR-17-5p
- hsa-miR-181b-5p
- hsa-miR-181d-5p
- hsa-miR-183-5p
- hsa-miR-185-5p
- hsa-miR-186-5p
- hsa-miR-18a-5p
- hsa-miR-192-5p
- hsa-miR-193b-3p
- hsa-miR-196a-5p
- hsa-miR-197-3p
- hsa-miR-19b-3p
- hsa-miR-204-5p
- hsa-miR-20a-5p
- hsa-miR-21-5p
- hsa-miR-215-5p
- hsa-miR-221-3p
- hsa-miR-222-3p
- hsa-miR-223-3p
- hsa-miR-23b-3p
- hsa-miR-24-3p
- hsa-miR-25-3p
- hsa-miR-26a-5p
- hsa-miR-26b-5p
- hsa-miR-27a-3p
- hsa-miR-29a-3p
- hsa-miR-29c-3p
- hsa-miR-30a-5p
- hsa-miR-30b-5p
- hsa-miR-31-5p
- hsa-miR-320a-3p
- hsa-miR-320b
- hsa-miR-324-3p
- hsa-miR-324-5p
- hsa-miR-326
- hsa-miR-328-3p
- hsa-miR-331-3p
- hsa-miR-335-5p
- hsa-miR-339-5p
- hsa-miR-346
- hsa-miR-34a-5p
- hsa-miR-3615
- hsa-miR-375-3p
- hsa-miR-378a-3p
- hsa-miR-421
- hsa-miR-423-3p
- hsa-miR-484
- hsa-miR-498-5p
- hsa-miR-505-3p
- hsa-miR-590-3p
- hsa-miR-615-3p
- hsa-miR-652-3p
- hsa-miR-671-5p
- hsa-miR-7-1-3p
- hsa-miR-7-5p
- hsa-miR-744-5p
- hsa-miR-766-3p
- hsa-miR-769-3p
- hsa-miR-769-5p
- hsa-miR-874-3p
- hsa-miR-877-3p
- hsa-miR-92a-3p
- hsa-miR-92b-3p
- hsa-miR-93-3p
- hsa-miR-93-5p
- hsa-miR-935
- hsa-miR-941
- hsa-miR-96-5p
- hsa-miR-98-5p
- hsa-miR-99a-5p

microRNA set: GO0000723 telomere maintenance
